Gene set: Pulmonary insufficiency or respiratory failure following trauma and surgery
Species: Homo sapiens
Database: Enrichr library PheWeb 2019
Set type: genes mapped to variants associated with a trait
Resource: http://pheweb.sph.umich.edu/

Genes (23):
BRINP3, CDC27, CLEC14A, CNTN3, CYRIA, EPHA5, FGD6, FGF13, GOSR2, KIR3DL1, KIR3DL2, LMAN2, NOL4L, OR52B1P, PIP, PRDM1, PRUNE2, RGS22, RIT2, RP11-156P1.2, SMC2, TYRP1, ZNF365
